Disease: hemoglobin, high altitude adaptation
Species: Homo sapiens
Database: GenCC gene-disease validity submissions
Identifier: MONDO:0044274

Genes (1):
- EGLN1 (egl-9 family hypoxia inducible factor 1): limited (autosomal dominant, Ambry Genetics)
